SIX3-AS1
Homo sapiens, Enrichr library lncHUB lncRNA Co-Expression

Set type: genes whose expression correlates most with the named gene across public RNA-seq samples
Resource: https://amp.pharm.mssm.edu/lnchub/

Genes (100):
ABHD8, CALM2, NBDY, HBQ1, FZD2, SLC6A2, NAP1L5, DISP2, CHRNA3, CCR10, CPT1C, B3GNT4, PDZD7, PHOX2A, DRD2, CHRFAM7A, TMIE, STMN2, SCGB1D1, CTXN1, TSTD2, LKAAEAR1, PCSK1N, CCDC181, SLC18A2,
CHGA, SIX3, ECE2, VAT1L, CHGB, CFAP20, HNRNPUL2-BSCL2, AMPD2, JAKMIP1, VWA5B2, SKOR1, UCHL1, RIMBP2, CUTA, RIPPLY2, TNNI3, MESP2, BEGAIN, GPR27, STRA6, ST8SIA3, CHRNA7, DGUOK, YPEL4, INSRR,
TH, TGFBR3L, TLX2, VAX2, TPBGL, CDK5R2, CHRNB4, NICOL1, APLP1, FAM171A2, TPGS2, FEV, FAM163A, KCNH5, CELF3, INA, MRAP2, CTXN2, GNB3, CYB561, DIABLO, GDF10, SHF, NT5DC2, MAFA,
DBH, OPRM1, SEZ6L2, TMEM130, ZFHX2, BSCL2, CHRNA5, NTRK1, TMEM179, HAND2, SYT4, RD3, PHOX2B, SCG5, SYP, EPHA8, TRIM46, SCG2, PRPH, CELF4, MAP6, TCEAL7, PRCD, TMOD1, PRAF2
